# FIGLA (folliculogenesis specific bHLH transcription factor)

Organism: Homo sapiens
Source: ChEA3 tissue library, skin
Content: genes co-expressed with the factor in samples of this tissue

Co-expressed genes (300):
SLC9B1P4, OR5AC4P, OR5AC1, OR4A2P, RP11-776A13.2, OR4H12P, MTND1P5, DEFB113, AC005178.1, MTND5P4, CLUHP8, RP11-109E12.4, SNAPC5P1, IGHVIII-20-2, RP11-955H22.4, RP11-640A1.4, HLA-S, AP000567.27, RP11-118M12.2, RP11-505P4.5, SIGLEC21P, OR51A9P, ADAM24P, CTD-2027G2.1, RP11-503I22.2,
CHMP1AP1, RP11-44N17.2, RP11-539D10.2, GUCY2GP, RP11-690C23.5, HMGB3P13, RP11-495P10.4, FTH1P27, OR2B8, RESP18, RP11-182E14.1, FSCB, ADIG, TEKTL1, DUX4L33, AC103564.6, VN1R5, SERPINA2, OR6C68, RPS7P2, RP11-179D22.1, SLC6A18, DUX4L17, RBMXL2, TM4SF5,
RP11-536C10.19, OR52I1, RP11-242C24.3, CEACAM16, OR2T2, SPATA31D2P, CTD-2501O3.2, WIZP1, BTNL3, FAM27E2, CICP18, RP11-698E18.1, ENO1P2, CICP19, UROC1, EIF4BP4, PTCHD3P2, RP13-395E19.4, RP13-726E6.2, OR51C4P, CYP11B1, SNX18P24, POLR3KP2, FAM90A8, RP11-77B22.1,
OR8A1, GNAT3, ALLC, ACTL7B, OR4N2, RBPJL, TARDBPP1, C20orf202, OR10AD1, RP11-719L21.1, MTND5P8, OR7E87P, RP11-757O6.4, SLC7A15P, RP11-74K11.1, RARRES2P11, GPR31, CH507-254M2.5, RPS3AP35, AC092568.1, FAM177A1P1, SLC22A24, CORO7-PAM16, TBXT, RP11-25D10.2,
OR7E108P, SPATA31D3, DUX4L19, DMRTC1B, CR848007.5, GAB4, RP11-613H2.1, THAP12P8, PABPC1P13, ADAM3B, COL6A4P2, IL27, CLUHP10, GAD2, LMX1A, RP11-807E13.3, RP11-757O6.7, FAT1P1, TEX101, RP11-98P2.1, VWC2L, RP11-111G20.3, HMGB3P32, SULT1D1P, SNRPGP1,
RP4-551E13.2, FAM30C, OR10T2, MTND1P26, KRT18P50, ELOCP30, RP5-967N21.2, ACTR3BP6, TSEN15P3, RP4-810F7.1, DEFB106A, RP1-127L4.10, OR7A3P, MEIKIN, RP11-511I11.2, PGBP, CTB-60E11.12, AC010141.4, UBE2DNL, RP11-61G24.1, RP1-90J4.2, AC023347.2, SPATA31A6, MARK2P15, RP11-281P11.1,
RPL12P45, CCR12P, OR4A41P, RP4-657M3.2, RP11-810P12.6, RP11-164N20.2, CTD-2151A2.3, RP13-177J6.3, MSGN1, NXPE2, FTLP18, MTND2P3, OR5K4, GSTA6P, RP11-97F8.1, PLA2G12AP2, RP11-137P24.5, RP11-12D5.2, DEFB126, RP11-323I14__A.1, RP11-434D2.8, AC009969.1, RP11-359P18.8, GXYLT1P2, AC097499.2,
FECHP1, CCT8L1P, ADAM21P1, RP11-338C15.2, FRG2GP, OR52P2P, KB-226F1.5, BMP15, AC127383.1, OR4A10P, MTND5P40, RP11-583F24.4, OR9I3P, OR4A47, OR52B1P, OR1G1, HMGCLL1, IL4, PNLIPRP2, AC152010.1, SDR42E1P5, TRIM43, VN2R3P, CH17-13I23.2, MTND1P6,
OR1B1, OR10R2, RP11-460B17.1, VN1R6P, RPL7P3, FLYWCH1P1, SPINT3, RP11-432M8.11, TULP3P1, RP11-501M7.1, RP11-131M6.1, OR3A3, RP11-585F1.8, KRT18P2, IGLL3P, FKBP4P7, CEACAMP4, RP1-139D8.6, RP11-691F15.1, TOPORSLP, GXYLT1P6, OR7E116P, AC087499.7, PGLYRP2, RGS21,
RBMY1J, CCDC42, TSPY5P, DOCK11P1, RP11-38O14.5, OR4F7P, CHAT, C16orf90, OR6C3, OR2AP1, GAPDHP54, TRAV1-1, GFRA4, KRT18P48, AVPR1B, RP11-62G11.1, CYP2AB1P, BOD1L2, IGHV7-81, RP11-554D14.4, ACSM5P1, PHB1P2, RBPJP2, OPTC, C5orf67,
AC104698.2, NLRP2B, RTEL1P1, CYP2G1P, H2AB1, OR2F1, MCF2L, QRSL1P2, KRT8P42, VDAC1P9, NEUROD4, CT476828.20, RP11-17M15.2, GAPDHP52, FCRL4, AC006987.6, GARIN5B, CTC-507E2.2, CICP16, PPP1R26P4, ARL2BPP4, NECAP1P1, KRT8P46, DUX4L18, GPR151,
RP11-126O22.8, RP11-598D12.4, IGLCOR22-1, DUX4L34, HDGFL1, CTD-2302E22.1, RP11-402P6.13, BPIFA3, RP11-846F4.11, HAPLN2, C11orf40, RP11-857B24.2, RP1-85D24.1, RP11-452K20.1, RP11-577N1.2, AC005779.2, CICP3, IGBP1P3, NPM2, ELOA3P, RAD23BP2, COL24A1, OLIG2, KCNJ9, OR4K12P
